nucleotide-binding domain, leucine rich repeat containing receptor signaling pathway
Bos taurus, Gene Ontology annotations

The series of molecular signals initiated by a ligand binding to a nucleotide-binding domain, leucine rich repeat containing receptor (NLR), and ending with the regulation of a downstream cellular process. NLRs are cytoplasmic receptors defined by their tripartite domain architecture that contains: a variable C-terminus, a middle nucleotide-binding domain, and a LRR domain that is variable in the repeats composition and number.

Identifier: GO:0035872
Synonyms: NLR signaling pathway; nucleotide-binding domain leucine-rich repeat containing receptor signaling pathway; nucleotide-binding domain, leucine rich repeat containing receptor signal transduction; nucleotide-binding domain, leucine rich repeat containing receptor signal transduction pathway; nucleotide-binding domain, leucine rich repeat containing receptor signalling pathway
Parent terms: is a cytoplasmic pattern recognition receptor signaling pathway
Child terms with annotated genes: nucleotide-binding oligomerization domain containing 1 signaling pathway (2); nucleotide-binding oligomerization domain containing 2 signaling pathway (6)
Aspect: biological process
Evidence codes: IEA electronic annotation; ISS sequence or structural similarity

Genes annotated directly (1):
- RNF34 (ring finger protein 34): involved in, IEA; ISS

Further genes annotated to more specific terms (7):
INAVA, IRF5, LACC1, NOD1, NOD2, OTULIN, RIPK2
